Foot dorsiflexor weakness
Homo sapiens, Enrichr library DisGeNET

Set type: genes associated with a disease
Resource: https://www.disgenet.org

Genes (46):
- SBF2 (SET binding factor 2)
- GDAP1 (ganglioside induced differentiation associated protein 1)
- PRX (periaxin)
- SQSTM1 (sequestosome 1)
- DES (desmin)
- MYOT (myotilin)
- GNE (glucosamine (UDP-N-acetyl)-2-epimerase/N-acetylmannosamine kinase)
- NEFL (neurofilament light chain)
- FA2H (fatty acid 2-hydroxylase)
- TYMP (thymidine phosphorylase)
- RAX2 (retina and anterior neural fold homeobox 2)
- DNAJB2 (DnaJ heat shock protein family (Hsp40) member B2)
- TCAP (titin-cap)
- CRYAB (crystallin alpha B)
- COX6A1 (cytochrome c oxidase subunit 6A1)
- MME (membrane metalloendopeptidase)
- POLG (DNA polymerase gamma, catalytic subunit)
- RAB7A (RAB7A, member RAS oncogene family)
- AIFM1 (apoptosis inducing factor mitochondria associated 1)
- TRPV4 (transient receptor potential cation channel subfamily V member 4)
- TTN (titin)
- HINT1 (histidine triad nucleotide binding protein 1)
- EGR2 (early growth response 2)
- SIGMAR1 (sigma receptor chaperone 1)
- GYG1 (glycogenin 1)
- SMCHD1 (structural maintenance of chromosomes flexible hinge domain containing 1)
- HSPB1 (heat shock protein family B (small) member 1)
- TBCE (tubulin folding cofactor E)
- MFN2 (mitofusin 2)
- ACTA1 (actin alpha 1, skeletal muscle)
- KIF1B (kinesin family member 1B)
- LYST (lysosomal trafficking regulator)
- AARS1 (alanyl-tRNA synthetase 1)
- INF2 (inverted formin 2)
- LRSAM1 (leucine rich repeat and sterile alpha motif containing 1)
- KARS1 (lysyl-tRNA synthetase 1)
- PMP22 (peripheral myelin protein 22)
- LMNA (lamin A/C)
- RRM2B (ribonucleotide reductase regulatory TP53 inducible subunit M2B)
- MPZ (myelin protein zero)
- MARS1 (methionyl-tRNA synthetase 1)
- FHL1 (four and a half LIM domains 1)
- IGHMBP2 (immunoglobulin mu DNA binding protein 2)
- MORC2 (MORC family CW-type zinc finger 2)
- SPG11 (SPG11 vesicle trafficking associated, spatacsin)
- ORAI1 (ORAI calcium release-activated calcium modulator 1)
